microRNA set: immune response-regulating signaling pathway
Species: Homo sapiens
Database: miEAA, miRPathDB GO Biological process mature

microRNAs (31):
hsa-miR-132-3p, hsa-miR-155-5p, hsa-miR-29b-3p, hsa-miR-139-5p, hsa-miR-6755-3p, hsa-miR-145-5p, hsa-miR-142-3p, hsa-miR-21-5p, hsa-miR-218-1-3p, hsa-miR-451a, hsa-miR-3610, hsa-miR-146a-5p, hsa-miR-101-3p, hsa-miR-206, hsa-miR-15a-5p, hsa-miR-224-5p, hsa-miR-429, hsa-miR-3690, hsa-miR-15b-5p, hsa-miR-148a-3p, hsa-miR-34a-5p, hsa-miR-376c-3p, hsa-miR-126-3p, hsa-miR-29a-3p, hsa-miR-668-3p,
hsa-miR-214-3p, hsa-miR-493-3p, hsa-miR-200c-3p, hsa-miR-199a-5p, hsa-miR-200b-3p, hsa-miR-3675-5p
